Organism: Homo sapiens
Source: Harmonizome dataset DISEASES Curated Gene-Disease Association Evidence Scores
Set type: disease
Association: gene-disease associations by integrating evidence from manual literature curation
Measurement: association by literature curation

Genes (11):
PRKCD, BTK, LRBA, MS4A1, TNFRSF13C, CD19, TNFRSF13B, NFKB2, CD81, ICOS, CR2

Gene list: agammaglobulinemia
A B cell deficiency that is caused by a reduction in all types of gamma globulins. (Human Disease Ontology, DOID_2583)
